# phosphate acquisition

Organism: Saccharomyces cerevisiae
Source: YeastCyc, ConsensusPathDB

Genes (5):
DIA3, PHO11, PHO12, PHO3, PHO5
